# isolated growth hormone deficiency type IA

Organism: Saccharomyces cerevisiae S288C
Source: Alliance of Genome Resources disease annotations
Evidence codes: IEA electronic annotation

An isolated growth hormone deficiency characterized by autosomal recessive inheritance of severe dwarfism with onset by 6 months of age and variable development of antibodies to growth hormone following exogenous supplementation that has material basis in null mutations in the GH1 gene on chromosome 17q23.3.

Associated genes (1):
- DNA2 (bifunctional ATP-dependent DNA helicase/ssDNA endodeoxyribonuclease DNA2): implicated via orthology, IEA based on DNA2 (Hsa)

Identifier: DOID:0060873
Synonyms: ATELEIOTIC DWARFISM; IGHD1A; IGHD IA; ILLIG-type growth hormone deficiency; isolated growth hormone deficiency, autosomal recessive; Isolated growth hormone deficiency, type 1b
Parent terms: is a isolated growth hormone deficiency
